TAL1 (TAL bHLH transcription factor 1, erythroid differentiation factor)
Homo sapiens, ChEA3 tissue library, retina

Content: genes co-expressed with the factor in samples of this tissue

Co-expressed genes (300):
KRTAP5-11, SLC17A4, MTND4P34, RP11-813B8.1, CD40LG, ICAM2, SIGLECL1, KRTAP21-1, WDR87, PAX1, LRTM3, NR5A2, SRARP, OR2T34, MTATP6P4, TAF1L, NOSTRIN, NOS3, TARDBPP1, ECSCR, DNAJB8, RP11-61D1.3, MYCT1, RP11-44F14.1, RPS4XP5,
OR1AB1P, ZP2, MTCO3P7, MTND6P7, ADGRE4P, IL2RA, FCGR2C, RP11-483E23.2, HEMGN, ARHGAP42P4, CD34, ADCY10, RP11-638L3.4, WDR93, MTND6P17, IL2RG, RP11-65B23.3, SIGLEC17P, ZNF366, TPO, BCORP1, MTATP6P19, MOBP, MTND5P16, CD93,
MTATP6P7, PECAM1, SMIM35, MTND1P3, CARM1LP, FAM216B, MTND1P15, MTND4P5, RP11-47I22.4, PRKCH, RNASE9, AC026150.6, MTCO1P51, ERG, CEACAM20, MTND6P16, THAP12P9, PATE1, BMS1P8, MTCO3P38, RP5-908D6.1, CTLA4, OR4F13P, CLEC5A, IGHV3-50,
TRBV29-1, OR13C7, RP3-393P12.1, LMNTD1, HNRNPA3P13, HNRNPA3P8, RP11-386I23.1, CUL4AP1, TRIM51, RP11-44D5.1, PADI6, OR8K1, RP11-35D5.4, CYP3A4, MAB21L4, OR5G4P, RP11-684B20.1, OR4M2, CD84, RP11-339A11.1, AP005901.1, TCHHL1, RP11-338I24.1, TAT, MTCO1P43,
HMGB1P17, CTC-250P20.1, RP11-692C24.3, MROH2B, XCR1, RP11-325K19.3, HLA-DQB1, AP001342.1, MTND2P6, MTCYBP16, BCL6B, IGHV3-32, CYP4F8, OR2Y1, RP4-810F7.1, USP17L24, USP17L25, USP17L26, AC007274.2, RP11-167N24.3, RP11-5P18.3, AC079248.1, IGHVII-40-1, ARHGEF15, OR52B1P,
OR11J2P, IL23R, OR1S2, OR2T5, OSTF1P1, C6, MTCYBP17, PRSS3P2, AC073135.3, MTND5P3, GFI1B, AC009313.2, OR52J1P, RP11-698E18.1, LL22NC03-23C6.15, TRIM60P5Y, FAM197Y8, RP11-507A3.1, HNRNPA1P24, AC009091.1, KLF18, P2RY13, RP1-217P22.2, OFD1P5Y, GPR4,
MARK2P10, MTND4LP5, GIMAP8, CLEC7A, ADGRF5, GIMAP4, NBPF13P, OR1L4, KB-1582A10.2, LGALS14, KRT76, OFCC1, CDH5, WFDC12, ANKRD20A8P, GOLGA6L22, CUX2P1, SHE, PLA2G2D, IGHV3-6, RP11-216M21.8, AC005477.1, LMO2, MDH1B, MMRN2,
IFNW1, TUBAP1, SPATA21, KRT127P, CTD-2521M24.4, LCE6A, AOC1, GMFG, LCP2, SMR3A, IFI27, CYP2C9, MTHFD2P2, E2F4P1, TTC6, CEACAMP3, OPALIN, SPTA1, NBEAP1, CT45A5, GLRXP1, FADS6, OR7E117P, RP11-510P12.1, XXBAC-BPG13B8.11,
RP4-569D19.5, OR52U1P, TRGV8, SERTAD4BP, ACTR3BP2, SGPP2, UBTFL1, GTF2IP2, BEST3, OR5B2, EMCN, CYP4F11, OFD1P12Y, RP11-61G24.1, BMS1P17, KRTAP19-7, CALCRL, ZSCAN5DP, AC138472.4, RP11-508N22.11, TOPAZ1, PRAMEF22, FAM180B, TMCO5B, TRPM8,
TPTE2P6, MTND1P26, MTND1P29, MTCO3P13, MTCO3P4, TNIP3, SPATA31D2P, GPX5, RP11-72M10.7, KRTAP4-6, MTCO2P21, SLC25A36P1, HLA-DPA1, DRC5, OR8A1, ABCB1, BUD31P1, IGHVII-51-2, GLIPR1L2, MTND1P16, SLC13A1, CNR2, FAM177B, ANXA13, FMO5,
EPPIN, HLA-DQA2, MTCO1P47, NF1P1, FASLG, GLRA3, OR4D2, IRAG2, ARHGAP15, TPD52L3, CFTR, CTB-88F18.4, OR51Q1, OR9M1P, OR4K17, CYP19A1, HLA-DRB1, TRAV23DV6, MCOLN2, CTC-447K7.1, RP11-793H13.12, TPRXL, LRRC37A5P, ZNF519P1, MTND2P32,
MTATP6P25, IGKV2-10, MTND2P23, OR8B6P, MGAM, AC125634.1, ZFP36, TSPY3, RP4-701O16.5, MTND1P2, MTND4P22, CTB-60E11.11, ANHX, RP11-335L23.2, NIP7P1, CLUHP2, RP11-468N14.3, RP11-627K11.5, RP11-701B6.1, RP4-560B9.5, ATAD3C, HTN3, TMPRSS11BNL, MTND4P8, RP11-78H18.2
